Relations of Homo sapiens RIOK3 in MSigDB transcription factor motif sets, through Pathway Commons

RIOK3 has its expression controlled by FOXO4; IRF1; MEIS1; TAL1; TCF3; TCF4.